Organism: Homo sapiens
Source: ChEA3 tissue library, osteoblast
Content: genes co-expressed with the factor in samples of this tissue

Co-expressed genes (300):
RP11-58E21.1 BTBD17 AC092933.4 PCNPP2 ACSL6 MS4A10 OLA1P2 CTRC AC093826.1 OR4C3 HMGN5 CCDC148 RAB13 SEC14L3 HES2 BPIFA2 FOXA2 LCN8 TMBIM7P ZNF157 RHBG MAS1 CA14 VIL1 ZNF3
RP11-66N5.2 TCEAL2 ZNF354B GPR82 PSMG4 CCDC88B MARVELD3 PAIP2B OR1X1P CDH12 KIAA1210 IGHG1 COX6C LRG1 PIN4 PDCD6IPP2 PSMC3IP RP3-499B10.3 SPATA31D4 SCRT2 MRPS18C TSLIG1 MCMDC2 FBXO48 MOCS2
AC007040.11 ZRSR2 SYF2 NDUFB1 CTB-159G17.3 DRC8 SMIM10L1 RAD51C RND1 UQCRB RPL37 SLIRP OARD1 RPS27L RPL26 RP11-570L14.1 RP11-229P13.2 WDR74 RP11-390M11.1 CSKMT AC109486.1 HMGB1P17 CDC26 CCDC34 PRR34
C5orf63 H2AC25 AC131263.1 SV2C OR5BD1P SELENOK MYO1F ESF1 BBLN FSD2 C9orf85 FMC1 BORCS8 C22orf39 EFCAB11 KBTBD12 ECEL1P1 SELENOH COA8 NSA2 CWC27 TATDN1 RP11-380D15.2 GABRG3 PDCD5
TMA7 KRT8P7 C1orf167 COX6B2 ELOC SNRPF SEM1 AC016712.1 AAMDC USP17L6P KLK2 RBIS TRPM6 HSPE1 LDHBP1 NDUFAF8 SREK1IP1 TCF23 DSCR4 RPL36AL RPS19 MRPL57 ENY2 HINT3 FUT2
ATP5MJ PFDN6 AGBL2 NME7 GCHFR CATIP SLC22A6 ATP5MK CDKN3 CRYBB2P1 RP11-44M6.3 ZNF101 ATP5F1E RPS12 TMEM78 SAP18 LLPH RPAIN NET1 NUDCD2 MRPS28 SLC25A21 AC005086.2 PECAM1 RBM47
ROMO1 SNRPE CMC2 SIGLEC10 ZC3H8 RPL7 MRPL42 MRPL33 GEMIN6 ATP5IF1 MTND2P12 LIM2 CH17-472G23.2 USHBP1 RPL31 MRPS17 PPIAL4G TCEAL3 CEACAM8 CFAP68 PTRHD1 LSM3 PET100 CHCHD7 DEMA1
MTHFD2L BOLA3 CCDC13 UPF3B HNRNPH3 RP1-101G11.2 CSF2RA RPS17 HYAL4 UQCC5 RPL41 GPM6A XKR9 HNRNPA1L3 PRB1 PRAMEF7 SLC25A53 UQCR11 PTCRA MITD1 KCNJ6 NDUFA1 ANKDD1A RPS24 NDUFB3
C12orf57 COX7B KGD4 SNF8 CIAO2A SF3B6 TEX101 LSM5 NDUFC1 MRPL13 C1orf210 CCDC90B TVP23C COMMD6 C16orf95 H2BC26 COX7C TOMM7 RASSF3 PIWIL3 TZMP1 MRPS33 COX17 GUCY2EP CFAP144P1
CCL5 KLF17 MIX23 RPS2 SPATA21 BOLA2B COX6B1 SIAE BCAS2 EXOSC3 TRAPPC5 UTP11 CABP4 SNRPG HLA-V TRIM7 RWDD1 DBIL5P ACYP1 CTC-281F24.3 PROP1 IFT25 UBL5 NSG1 NDUFB6
EEF1E1 ZNF428 RPL36A AC007347.1 SUMO1 MYT1L SNRPD1 PCLAF ATP5PF PRAMEF33 DNAJC19 RHOH MTRES1 DSCAML1 RPL17 NDUFB8 GGT2P NUDT1 NDUFS5 NDUFA7 CENPW SH2D6 RP11-467J12.4 NDUFAF6 GTF2H5
SACK1A SCAND1 C1orf115 ASPHD1 VENTXP4 PTPMT1 RPS19BP1 OR4F17 MICOS10 SMIM26 DBI HSCB TPRKB TMEM160 H2BC11 DOCK8-AS1 ALG14 PAM16 MEIOC ITGA2B CIMIP5 BBIP1 ANP32A PES1P1 TP53AIP1

Transcription factor: SPIB (Spi-B transcription factor)
